Signature: BoneMarrow_Jeong04_47genes
Species: Homo sapiens
Database: GeneSigDB
Description: Table 1. Differentially expressed genes in UCB-derived MSCs Abbreviations: MNCs  mononuclear cells; MSCs  mesenchymal stem cells; SAGE  serial analysis of gene expression; UCB  umbilical cord blood.
Tissue: Bone Marrow
Study organism: Human
Platform: Custom Oligo Array
Source paper: PMID 15790779, Table11

Genes (45):
- IGFBP6 (insulin like growth factor binding protein 6)
- CTHRC1 (collagen triple helix repeat containing 1)
- CAVIN3 (caveolae associated protein 3)
- COL4A2 (collagen type IV alpha 2 chain)
- FHL2 (four and a half LIM domains 2)
- LOXL1 (lysyl oxidase like 1)
- FAP (fibroblast activation protein alpha)
- COL1A2 (collagen type I alpha 2 chain)
- PDLIM4 (PDZ and LIM domain 4)
- NNMT (nicotinamide N-methyltransferase)
- KDELR3 (KDEL endoplasmic reticulum protein retention receptor 3)
- FST (follistatin)
- MXRA8 (matrix remodeling associated 8)
- COL3A1 (collagen type III alpha 1 chain)
- THY1 (Thy-1 cell surface antigen)
- BNIP3 (BCL2 interacting protein 3)
- NDN (necdin, MAGE family member)
- TAGLN (transgelin)
- EFEMP2 (EGF-like fibulin extracellular matrix protein 2)
- WNT5B (Wnt family member 5B)
- LIMA1 (LIM domain and actin binding 1)
- COL4A1 (collagen type IV alpha 1 chain)
- COL6A3 (collagen type VI alpha 3 chain)
- HAPLN1 (hyaluronan and proteoglycan link protein 1)
- GAS6 (growth arrest specific 6)
- CCN2 (cellular communication network factor 2)
- IGFBP7 (insulin like growth factor binding protein 7)
- SERPINH1 (serpin family H member 1)
- POSTN (periostin)
- TPM1 (tropomyosin 1)
- COL1A1 (collagen type I alpha 1 chain)
- PYCR1 (pyrroline-5-carboxylate reductase 1)
- FAM114A1 (family with sequence similarity 114 member A1)
- COL6A2 (collagen type VI alpha 2 chain)
- LUM (lumican)
- CCN1 (cellular communication network factor 1)
- HTRA1 (HtrA serine peptidase 1)
- LOX (lysyl oxidase)
- GDF15 (growth differentiation factor 15)
- CRYAB (crystallin alpha B)
- SERPINE1 (serpin family E member 1)
- S100A16 (S100 calcium binding protein A16)
- COXFA4L2 (cytochrome c oxidase hypoxia associated subunit FA4L2)
- NREP (neuronal regeneration related protein)
- NT5DC2 (5'-nucleotidase domain containing 2)
